Set: LINC01416
Species: Homo sapiens
Database: Enrichr library lncHUB lncRNA Co-Expression
Set type: genes whose expression correlates most with the named gene across public RNA-seq samples
Resource: https://amp.pharm.mssm.edu/lnchub/

Genes (100):
- ADAM32 (ADAM metallopeptidase domain 32)
- ADGRL3 (adhesion G protein-coupled receptor L3)
- AGPAT4 (1-acylglycerol-3-phosphate O-acyltransferase 4)
- AKAP6 (A-kinase anchoring protein 6)
- AMER2 (APC membrane recruitment protein 2)
- ANGPTL7 (angiopoietin like 7)
- APC2 (APC regulator of Wnt signaling pathway 2)
- ARHGEF4 (Rho guanine nucleotide exchange factor 4)
- ARL10 (ARF like GTPase 10)
- ASB3 (ankyrin repeat and SOCS box containing 3)
- ATAT1 (alpha tubulin acetyltransferase 1)
- BOLL (boule RNA binding protein)
- CACNB4 (calcium voltage-gated channel auxiliary subunit beta 4)
- CADM4 (cell adhesion molecule 4)
- CAMSAP2 (calmodulin regulated spectrin associated protein family member 2)
- CASTOR3P (CASTOR family member 3, pseudogene)
- CLDND1 (claudin domain containing 1)
- CMTM5 (CKLF like MARVEL transmembrane domain containing 5)
- CSPG5 (chondroitin sulfate proteoglycan 5)
- DCLK2 (doublecortin like kinase 2)
- DNM3 (dynamin 3)
- EFS (embryonal Fyn-associated substrate)
- EPHB1 (EPH receptor B1)
- FAM120C (family with sequence similarity 120 member C)
- FAM131B (family with sequence similarity 131 member B)
- FAT3 (FAT atypical cadherin 3)
- FBXO11 (F-box protein 11)
- FEZ1 (fasciculation and elongation protein zeta 1)
- GALNTL5 (polypeptide N-acetylgalactosaminyltransferase like 5)
- GAREM2 (GRB2 associated regulator of MAPK1 subtype 2)
- GOLGA7 (golgin A7)
- GPR137C (G protein-coupled receptor 137C)
- GPR173 (G protein-coupled receptor 173)
- GRID2 (glutamate ionotropic receptor delta type subunit 2)
- GRIK2 (glutamate ionotropic receptor kainate type subunit 2)
- HEY1 (hes related family bHLH transcription factor with YRPW motif 1)
- ICE2 (interactor of little elongation complex ELL subunit 2)
- IQCJ-SCHIP1 (IQCJ-SCHIP1 readthrough)
- KIF1B (kinesin family member 1B)
- LDHAL6B (lactate dehydrogenase A like 6B)
- LINGO1 (leucine rich repeat and Ig domain containing 1)
- LRRC4 (leucine rich repeat containing 4)
- LRRTM2 (leucine rich repeat transmembrane neuronal 2)
- LRRTM3 (leucine rich repeat transmembrane neuronal 3)
- MAGED4 (MAGE family member D4)
- MAGED4B (MAGE family member D4B)
- MAP4K4 (mitogen-activated protein kinase kinase kinase kinase 4)
- MARCKS (myristoylated alanine rich protein kinase C substrate)
- MIR9-1HG (MIR9-1 host gene)
- MKRN3 (makorin ring finger protein 3)
- MRGPRX4 (MAS related GPR family member X4)
- MSANTD3-TMEFF1 (MSANTD3-TMEFF1 readthrough)
- MTSS2 (MTSS I-BAR domain containing 2)
- NAV1 (neuron navigator 1)
- NCAM1 (neural cell adhesion molecule 1)
- NLGN2 (neuroligin 2)
- OLIG1 (oligodendrocyte transcription factor 1)
- OR13H1 (olfactory receptor family 13 subfamily H member 1)
- PCDHGA1 (protocadherin gamma subfamily A, 1)
- PCDHGA10 (protocadherin gamma subfamily A, 10)
- PCDHGA11 (protocadherin gamma subfamily A, 11)
- PCDHGA12 (protocadherin gamma subfamily A, 12)
- PCDHGA3 (protocadherin gamma subfamily A, 3)
- PCDHGA4 (protocadherin gamma subfamily A, 4)
- PCDHGA7 (protocadherin gamma subfamily A, 7)
- PCDHGA8 (protocadherin gamma subfamily A, 8)
- PCDHGB1 (protocadherin gamma subfamily B, 1)
- PCDHGB3 (protocadherin gamma subfamily B, 3)
- PCDHGB4 (protocadherin gamma subfamily B, 4)
- PCDHGB5 (protocadherin gamma subfamily B, 5)
- PCDHGB6 (protocadherin gamma subfamily B, 6)
- PCDHGB7 (protocadherin gamma subfamily B, 7)
- PCDHGC4 (protocadherin gamma subfamily C, 4)
- PCDHGC5 (protocadherin gamma subfamily C, 5)
- PCMTD2 (protein-L-isoaspartate (D-aspartate) O-methyltransferase domain containing 2)
- PCYT1B (phosphate cytidylyltransferase 1B, choline)
- PEA15 (proliferation and apoptosis adaptor protein 15)
- PFN2 (profilin 2)
- PGAP1 (post-GPI attachment to proteins inositol deacylase 1)
- PHLPP1 (PH domain and leucine rich repeat protein phosphatase 1)
- QKI (QKI, KH domain containing RNA binding)
- RCN2 (reticulocalbin 2)
- RFTN2 (raftlin family member 2)
- SCHIP1 (schwannomin interacting protein 1)
- SLITRK2 (SLIT and NTRK like family member 2)
- SOX2 (SRY-box transcription factor 2)
- SOX21 (SRY-box transcription factor 21)
- SPAST (spastin)
- SRSF12 (serine and arginine rich splicing factor 12)
- STOX2 (storkhead box 2)
- SYT11 (synaptotagmin 11)
- TCF4 (transcription factor 4)
- TENM4 (teneurin transmembrane protein 4)
- TMEFF1 (transmembrane protein with EGF like and two follistatin like domains 1)
- USP46 (ubiquitin specific peptidase 46)
- VANGL2 (VANGL planar cell polarity protein 2)
- ZNF124 (zinc finger protein 124)
- ZNF519 (zinc finger protein 519)
- ZNF730 (zinc finger protein 730)
- ZSCAN23 (zinc finger and SCAN domain containing 23)
